GO term: regulation of D-glucose import across plasma membrane
Species: Macaca mulatta
Database: Gene Ontology annotations
Description: Any process that modulates the frequency, rate or extent of the import of the hexose monosaccharide glucose into a cell.
Identifier: GO:0046324
Synonyms: regulation of glucose import; regulation of glucose uptake
Parent terms: is a regulation of D-glucose transmembrane transport
Regulates: regulates D-glucose import across plasma membrane
Child terms with annotated genes: negative regulation of D-glucose import across plasma membrane (7); positive regulation of D-glucose import across plasma membrane (24)
Aspect: biological process
Evidence codes: IEA electronic annotation

Genes annotated directly (2):
- C1QTNF12 (C1q and TNF related 12): involved in, IEA
- APPL1 (adaptor protein, phosphotyrosine interacting with PH domain and leucine zipper 1): involved in, IEA

Further genes annotated to more specific terms (29):
PEA15 IGF1 AKT1 ENPP1 INSR CERS1 ITLN1 PTH RHOQ NFE2L2 PID1 IRS1 OSBPL8 APPL2 ADIPOQ OCLN PRKCI CLTCL1 GRB10 OPN3 PTPN11 INS FGF21 LEP FGF19
AKT2 IRS2 CAPN10 POU4F2
